Organism: Homo sapiens
Source: Harmonizome dataset GO Cellular Component Annotations 2023 (part 1 of 2)
Set type: cellular component
Association: gene-cellular component associations from curated gene annotations
Measurement: association by literature curation

Genes (4488):
A1CF, AAAS, AARSD1, AASS, AATF, ABHD14B, ABITRAM, ABL1, ABRAXAS1, ABRAXAS2, ABT1, ACACB, ACAD11, ACAD9, ACADM, ACADS, ACIN1, ACOT13, ACP3, ACR, ACRBP, ACTB, ACTG1, ACTL6A, ACTL6B,
ACTL7A, ACTL7B, ACTN4, ACTR2, ACTR3, ACTR5, ACTR6, ACTR8, ACTRT1, ADAD2, ADAM10, ADAM19, ADAP1, ADAR, ADARB1, ADAT3, ADCY10, ADD1, ADI1, ADIG, ADIRF, ADK, ADNP, ADNP2, ADPRS,
ADRA1B, ADRA1D, AEN, AFF3, AGAP2, AGAP3, AGBL5, AGO1, AGO2, AGTPBP1, AHCTF1, AHDC1, AHNAK, AHNAK2, AHR, AICDA, AIF1, AIFM1, AIFM2, AIFM3, AIPL1, AIRE, AIRIM, AJUBA, AK5,
AK9, AKAP17A, AKAP3, AKAP4, AKAP8, AKAP8L, AKIRIN1, AKIRIN2, AKR1B1, AKR1C3, AKT1, AKT2, AKTIP, ALAD, ALB, ALDOA, ALKBH1, ALKBH2, ALKBH3, ALKBH5, ALKBH6, ALKBH8, ALPK3, ALS2, ALX1,
ALX4, ALYREF, AMBRA1, AMDHD2, AMMECR1, ANAPC11, ANAPC4, ANAPC5, ANAPC7, ANG, ANGEL1, ANHX, ANKK1, ANKLE1, ANKRA2, ANKRD1, ANKRD11, ANKRD16, ANKRD17, ANKRD2, ANKRD23, ANKRD42, ANKRD49, ANKRD54, ANKRD6,
ANP32A, ANP32B, ANP32CP, ANP32E, ANXA1, ANXA2, ANXA2P2, ANXA4, ANXA7, AP5Z1, APBB1, APBB2, APBB3, APC, APCS, APEX1, APEX2, API5, APLF, APLP2, APOBEC1, APOBEC2, APOBEC3A, APOBEC3B, APOBEC3C,
APOBEC3D, APOBEC3F, APOBEC3G, APOBEC3H, APOE, APPBP2, APPL1, APTX, AQP1, AQR, ARB2A, ARB2BP, ARG1, ARGFX, ARHGAP11A, ARHGEF5, ARID1A, ARID3A, ARID3B, ARID3C, ARID4A, ARID4B, ARID5A, ARID5B, ARIH1,
ARIH2, ARK2C, ARL2, ARL3, ARL4A, ARL4C, ARL6IP4, ARMC12, ARMC8, ARNT, ARNT2, ARPC1A, ARPC2, ARPC3, ARPC4, ARPC5, ARRB1, ARRB2, ART4, ARVCF, ASB10, ASCC1, ASCC2, ASCC3, ASCL1,
ASCL2, ASF1A, ASF1B, ASH1L, ASH2L, ASIC2, ASPM, ASPSCR1, ASRGL1, ATAD2, ATAD2B, ATAD5, ATE1, ATF1, ATF2, ATF3, ATF4, ATF5, ATF6, ATF6B, ATF7, ATF7IP, ATF7IP2, ATM, ATMIN,
ATN1, ATOH1, ATOH7, ATOH8, ATOSB, ATP5F1B, ATP5PB, ATP5PO, ATR, ATRIP, ATRX, ATXN1, ATXN1L, ATXN3, ATXN3L, ATXN7, ATXN7L3, AURKA, AURKAIP1, AURKB, AXIN1, AXIN2, AZF1, AZGP1, AZIN1,
AZIN2, BABAM1, BABAM2, BACH1, BACH2, BAG1, BAG3, BAG4, BAG5, BAG6, BANF1, BANF2, BARD1, BARHL1, BARHL2, BARX1, BARX2, BASP1, BATF, BATF2, BATF3, BAX, BAZ1A, BAZ1B, BAZ2A,
BAZ2B, BBX, BCAS2, BCAS3, BCCIP, BCL10, BCL11A, BCL11B, BCL2, BCL2L12, BCL2L15, BCL3, BCL6, BCL9L, BCLAF1, BCOR, BCORL1, BEND6, BEX1, BEX4, BHLHA15, BHLHE22, BHLHE23, BHLHE40, BHLHE41,
BICRA, BIN1, BIRC2, BIRC3, BIRC5, BIRC6, BIRC7, BIRC8, BKGD, BLM, BLMH, BLTP1, BLZF1, BMAL1, BMAL2, BMI1, BMP2K, BNC2, BNIP3, BNIP3L, BNIPL, BOK, BOLA2, BORA, BORCS8-MEF2B,
BPTF, BPY2, BRAT1, BRCA1, BRCA2, BRD1, BRD2, BRD3, BRD4, BRD7, BRD8, BRD9, BRDT, BRMS1, BRMS1L, BRPF1, BRPF3, BRSK1, BRWD1, BRWD3, BSN, BTBD18, BTBD3, BTBD7, BTBD8,
BTF3, BTG1, BTG2, BTG3, BTG4, BTK, BUD13, BUD23, BUD31, C11orf71, C16orf78, C19orf33, C19orf47, C1D, C1QBP, C2CD2, C2CD4A, C2CD4B, C2orf42, C3orf38, C6orf52, C8orf17, C9orf72, C9orf78, CABIN1,
CABYR, CACNA1A, CACTIN, CACYBP, CAD, CALB1, CALB2, CALCOCO1, CALCOCO2, CALM1, CALM2, CALM3, CALR, CAMK1D, CAMK2A, CAMK2D, CAMK4, CAMTA1, CAMTA2, CAND1, CAND2, CAPG, CAPN3, CAPZA3, CARD19,
CARD8, CARM1, CARNMT1, CASC3, CASP14, CASP2, CASP3, CASP6, CASP7, CASP8AP2, CASZ1, CATIP, CAVIN1, CBFA2T2, CBFA2T3, CBLL1, CBS, CBX1, CBX2, CBX3, CBX4, CBX5, CBX6, CBX7, CBX8,
CBY1, CC2D1A, CC2D1B, CCAR1, CCAR2, CCDC124, CCDC137, CCDC174, CCDC62, CCDC69, CCDC82, CCDC85B, CCDC86, CCIN, CCN5, CCNA1, CCNA2, CCNB1, CCNB2, CCNB3, CCNC, CCND1, CCND2, CCND3, CCNDBP1,
CCNE1, CCNE2, CCNF, CCNG1, CCNG2, CCNH, CCNI, CCNI2, CCNJ, CCNJL, CCNK, CCNL2, CCNO, CCNP, CCNQ, CCNT1, CCNT2, CCNY, CCS, CD2BP2, CD74, CDADC1, CDAN1, CDC14B, CDC25A,
CDC25B, CDC25C, CDC27, CDC34, CDC45, CDC5L, CDC6, CDC7, CDC73, CDCA2, CDCA4, CDCA5, CDCA7, CDCA7L, CDIN1, CDIP1, CDK1, CDK10, CDK11A, CDK11B, CDK12, CDK13, CDK14, CDK15, CDK16,
CDK17, CDK18, CDK19, CDK2, CDK20, CDK2AP1, CDK2AP2, CDK3, CDK4, CDK5, CDK5R1, CDK5RAP3, CDK6, CDK7, CDK8, CDK9, CDKL1, CDKL2, CDKL3, CDKL4, CDKL5, CDKN1A, CDKN1B, CDKN1C, CDKN2A,
CDKN2AIP, CDKN2B, CDKN2C, CDKN2D, CDKN3, CDT1, CDX1, CDX2, CDX4, CDY1, CDY2A, CDYL, CDYL2, CEBPA, CEBPB, CEBPD, CEBPE, CEBPG, CECR2, CELF1, CELF2, CELF3, CELF4, CELF5, CELF6,
CEMP1, CENPA, CENPB, CENPE, CENPF, CENPH, CENPP, CENPQ, CENPU, CENPV, CEP290, CEP43, CEP57, CFAP298, CFAP45, CFAP74, CFDP1, CFL1, CFTR, CGAS, CGGBP1, CHAF1A, CHAF1B, CHAMP1, CHAT,
CHCHD10, CHCHD2, CHCHD2P9, CHD1, CHD1L, CHD2, CHD3, CHD4, CHD6, CHD7, CHD8, CHEK1, CHEK2, CHFR, CHID1, CHM, CHML, CHMP4A, CHP1, CHP2, CHRAC1, CHTF18, CHTOP, CIAO2B, CIART,
CIB1, CIBAR1, CIC, CIDEA, CILK1, CIMIP2A, CIMIP2C, CIPC, CIRBP, CITED1, CITED2, CIZ1, CLIC1, CLIC2, CLIC3, CLIP1, CLIP2, CLIP3, CLK1, CLK2, CLK3, CLK4, CLN3, CLNS1A, CLOCK,
CLSPN, CLU, CMAHP, CMAS, CMPK1, CMTR1, CMTR2, CMYA5, CNBP, CNOT12, CNOT2, CNOT6, CNOT6L, CNOT7, CNOT8, CNPPD1, COIL, COMMD1, COMMD5, COPRS, COPS2, COPS3, COPS4, COPS5, COPS6,
COPS7A, COPS7B, COPS8, COPS9, COQ7, CORO1A, COXFA4L3, CPEB1, CPEB2, CPEB3, CPEB4, CPHXL2, CPNE1, CPNE3, CPNE7, CPSF1, CPSF6, CPSF7, CRABP1, CRABP2, CRADD, CRAMP1, CRBN, CREB1, CREB3,
CREB3L1, CREB3L2, CREB3L3, CREB3L4, CREB5, CREBBP, CREBL2, CREBRF, CREBZF, CREM, CRHBP, CRISP1, CRK, CRLF3, CRNKL1, CRTC1, CRTC2, CRTC3, CRX, CRY1, CRY2, CRYAA, CRYAB, CRYBA1, CRYGC,
CRYGD, CS, CSE1L, CSNK1A1, CSNK1A1L, CSNK1D, CSNK1E, CSNK1G1, CSNK1G2, CSNK1G3, CSNK2A1, CSNK2A2, CSNK2A3, CSNK2B, CSRNP1, CSRNP2, CSRNP3, CSRP1, CSRP2, CSRP3, CST11, CSTB, CSTF3, CT83, CTBP1,
CTBP2, CTC1, CTCF, CTCFL, CTDP1, CTDSP1, CTNNB1, CTNNBIP1, CTNNBL1, CTNND1, CTNND2, CTSG, CTSL, CUL1, CUL3, CUL4A, CUL4B, CUTC, CUX1, CUX2, CWC15, CWC22, CWC25, CXCR4, CXXC1,
CXXC5, CYB5R2, CYC1, CYCS, CYLC1, CYLC2, CYP1A1, CYP27B1, CYREN, DACT1, DAPK1, DAPK2, DAPK3, DAXX, DAZ1, DAZAP2, DBF4B, DBP, DBR1, DCAF1, DCAF6, DCAF7, DCAF8, DCLK3, DCPS,
DCTN4, DCTPP1, DCUN1D1, DCUN1D2, DCUN1D3, DCUN1D4, DCUN1D5, DCXR, DDB1, DDB2, DDIAS, DDIT3, DDX1, DDX10, DDX11, DDX11L8, DDX12P, DDX17, DDX19A, DDX19B, DDX20, DDX23, DDX25, DDX31, DDX39A,
DDX39B, DDX3X, DDX3Y, DDX4, DDX41, DDX42, DDX46, DDX49, DDX5, DDX51, DDX54, DDX56, DDX6, DEAF1, DECR1, DEFA6, DEFB106A, DEK, DEPDC1, DEPDC1B, DES, DET1, DFFA, DFFB, DGCR8,
DGKD, DGKI, DGKQ, DGKZ, DGUOK, DHCR24, DHRS2, DHX15, DHX16, DHX30, DHX33, DHX36, DHX38, DHX8, DHX9, DIAPH1, DIAPH3, DICER1, DIDO1, DIP2B, DIS3, DKC1, DLD, DLG1, DLGAP5,
DLST, DLX1, DLX4, DMAP1, DMC1, DMRT1, DMRT2, DMRT3, DMRTA1, DMRTA2, DMRTB1, DMRTC1, DMRTC2, DMTF1, DNA2, DNAAF4, DNAJB1, DNAJB2, DNAJB6, DNAJB7, DNAJB8, DNAJC2, DNAJC8, DNAJC9, DNASE1,
DNASE1L1, DNASE1L2, DNASE1L3, DND1, DNMT1, DNMT3A, DNMT3B, DNMT3L, DNPEP, DNPH1, DNTT, DNTTIP1, DOCK10, DONSON, DOT1L, DPCD, DPEP1, DPF2, DPH3, DPM1, DPPA2, DPPA3, DPPA4, DPRX, DPY19L2,
DPY30, DRAP1, DRG1, DRG2, DSG1, DSP, DSPP, DST, DTNB, DTNBP1, DTWD1, DTX3L, DTYMK, DUSP1, DUSP10, DUSP11, DUSP12, DUSP16, DUSP18, DUSP2, DUSP21, DUSP26, DUSP29, DUSP3, DUSP4,
DUSP5, DUSP9, DUT, DUX3, DUX4L1, DUX4L2, DUX4L3, DUX4L4, DUX4L5, DUX4L6, DUX4L7, DUX4L9, DUX5, DUXA, DUXB, DVL2, DXO, DYNC1I1, DYNLL1, DYNLL2, DYNLT4, DYRK1A, DYRK1B, DYRK2, DYRK3,
DYRK4, DZIP1, E2F1, E2F3, E2F6, EAPP, ECPAS, ECSIT, ECT2, EDC4, EDF1, EED, EEF1A1, EEF1A1P5, EEF1A2, EEF1AKMT2, EEF1B2, EEF1D, EEF1E1, EEF1G, EEF2, EEIG1, EFTUD2, EGFR, EGLN1,
EGLN2, EGLN3, EGR1, EGR2, EHD2, EHD3, EHD4, EHF, EHMT1, EHMT2, EID2, EID2B, EID3, EIF1, EIF1AD, EIF2B5, EIF2S2, EIF2S3, EIF3E, EIF3G, EIF4A1, EIF4A3, EIF4ENIF1, EIF4G1, EIF5,
EIF5A, EIF5B, EIF6, ELAC1, ELAC2, ELAVL1, ELF1, ELF2, ELF3, ELF4, ELF5, ELK1, ELK3, ELK4, ELL3, ELP3, ELP5, ELP6, EMG1, EML3, EMP2, EMX1, EN1, EN2, ENC1,
ENDOG, ENO1, EP300, EPAS1, EPC1, EPN3, ERBB2, ERBB4, ERBIN, ERCC2, ERCC3, ERCC4, ERCC5, ERCC6, ERCC6L2, ERCC8, ERF, ERG, ERGIC2, ERH, ERI1, ESCO1, ESCO2, ESPL1, ESR1,
ESR2, ESRG, ESRP1, ESRP2, ESRRA, ESRRB, ESRRG, ESS2, ESX1, ETF1, ETS1, ETS2, ETV1, ETV2, ETV3, ETV3L, ETV4, ETV5, ETV6, ETV7, EVC2, EVX1, EVX2, EWSR1, EXD2,
EXO1, EXO5, EXOG, EXOSC1, EXOSC10, EXOSC2, EXOSC3, EXOSC4, EXOSC5, EXOSC6, EXOSC7, EXOSC8, EXOSC9, EYA1, EYA2, EYA3, EYA4, EZH1, EZH2, EZHIP, F8A1, FABP1, FABP12, FABP2, FABP3,
FABP4, FABP5, FABP5P3, FABP6, FABP7, FABP9, FAF1, FAM107A, FAM110A, FAM111A, FAM111B, FAM120A, FAM120B, FAM120C, FAM170A, FAM193B, FAM209A, FAM209B, FAM220A, FAM220BP, FAM47E, FAM50A, FAM50B, FAM53A, FAM53B,
FAM53C, FAM81B, FANCA, FANCC, FANCD2, FANCE, FANCL, FANK1, FASLG, FAT1, FBH1, FBL, FBP1, FBXL17, FBXL21P, FBXL3, FBXO11, FBXO25, FBXO32, FBXO38, FBXO43, FBXO5, FBXO7, FBXW11, FBXW7,
FEM1B, FEN1, FER, FERD3L, FERMT2, FEV, FEZF2, FGF10, FGF12, FGF13, FGFR1, FGFR2, FHIT, FHL1, FHL2, FHL3, FHOD1, FIBP, FIGNL1, FIRRM, FIZ1, FKTN, FLCN, FLG2, FLI1,
FLII, FLNA, FMN1, FMN2, FMR1, FNDC8, FOLR1, FOS, FOSB, FOSL1, FOSL2, FOXA1, FOXA2, FOXA3, FOXB1, FOXC1, FOXC2, FOXD1, FOXE1, FOXE3, FOXF1, FOXF2, FOXG1, FOXH1, FOXI1,
FOXJ1, FOXJ2, FOXJ3, FOXK1, FOXK2, FOXL1, FOXL2, FOXM1, FOXN2, FOXN3, FOXN4, FOXO1, FOXO3, FOXO3B, FOXO4, FOXO6, FOXP1, FOXP2, FOXP3, FOXP4, FOXR1, FOXR2, FOXS1, FRA10AC1, FRAT1,
FRAT2, FRK, FSBP, FSCN1, FSD2, FSTL3, FTH1, FTMT, FTO, FUBP1, FUBP3, FUNDC2, FUS, FXR1, FXR2, FYN, FYRD1, FZR1, G2E3, GABPA, GABPB1, GADD45A, GADD45B, GADD45G, GAMT,
GAPDH, GAPDHS, GARIN3, GARIN4, GARS1, GATA1, GATA2, GATA3, GATA4, GATA5, GATA6, GATAD1, GATAD2A, GATAD2B, GBP2, GBP4, GBX1, GBX2, GCAT, GCFC2, GCH1, GCHFR, GCM1, GCM2, GCNA,
GDAP1, GDF15, GEMIN2, GEMIN5, GEMIN8, GET1, GFI1, GFI1B, GGH, GGNBP2, GID8, GINS1, GINS2, GINS3, GINS4, GLI1, GLI2, GLI3, GLIS1, GLIS2, GLIS3, GLMP, GLRX2, GLRX3, GLUL,
GMCL1, GMCL2, GMEB1, GMEB2, GMNC, GMNN, GNA13, GNL1, GNL2, GNL3, GNPDA2, GON4L, GON7, GOT1, GPATCH1, GPATCH2, GPATCH2L, GPATCH3, GPATCH8, GPBP1, GPBP1L1, GPC4, GPC6, GPER1, GPI,
GPKOW, GPR88, GPRASP1, GPRASP2, GPRASP3, GPS1, GPS2, GPX4, GRAP2, GRB2, GRHL1, GRHL2, GRHL3, GRWD1, GSC, GSC2, GSK3A, GSK3B, GSKIP, GSN, GSTM3, GSX2, GTF2A1, GTF2A2, GTF2B,
GTF2E1, GTF2F1, GTF2F2, GTF2H2, GTF2H3, GTF2H4, GTF2I, GTF2IRD1, GTF2IRD2, GTF2IRD2B, GTF3A, GTPBP4, GZMA, GZMB, H1-0, H1-1, H1-10, H1-2, H1-3, H1-4, H1-5, H1-6, H1-7, H1-8, H1-9P,
H2AB1, H2AB3, H2AC1, H2AC13, H2AC15, H2AC18, H2AC20, H2AC21, H2AC6, H2AC7, H2AC8, H2AX, H2AZ1, H2AZ2, H2BC1, H2BC11, H2BC12, H2BC12L, H2BC13, H2BC14, H2BC15, H2BC17, H2BC18, H2BC21, H2BC26,
H2BC3, H2BC5, H2BC8, H2BC9, H3-3A, H3-4, H3-5, H3-7, H3C1, H3C14, H3Y1, H3Y2, H4C7, H4C9, HABP4, HACE1, HAND1, HAPSTR1, HASPIN, HAT1, HAUS8, HBP1, HCFC1, HCFC2, HCLS1,
HCRTR1, HDAC1, HDAC10, HDAC11, HDAC2, HDAC3, HDAC4, HDAC5, HDAC6, HDAC8, HDAC9, HDGF, HDGFL1, HDGFL2, HDGFL3, HDHD3, HDLBP, HECA, HELB, HELLS, HELQ, HELT, HEMK2, HENMT1, HERC2,
HES1, HES2, HES3, HES4, HES5, HES6, HES7, HESX1, HEXIM1, HEXIM2, HEY1, HEY2, HEYL, HFM1, HHEX, HIC1, HIC2, HIF1A, HIF1AN, HIKESHI, HINFP, HINT1, HINT3, HIP1, HIPK1,
HIPK2, HIPK3, HIPK4, HIRA, HIRIP3, HIVEP1, HIVEP2, HIVEP3, HLTF, HMBOX1, HMG20A, HMG20B, HMGA1, HMGA2, HMGB1, HMGB2, HMGB4, HMGN1, HMGN2, HMGN2P46, HMGN3, HMGN4, HMGN5, HMOX1, HMX1,
HMX2, HMX3, HNF1A, HNF1B, HNF4A, HNRNPA0, HNRNPA1, HNRNPA2B1, HNRNPA3, HNRNPAB, HNRNPC, HNRNPCL1, HNRNPCL2, HNRNPCL3, HNRNPD, HNRNPF, HNRNPH1, HNRNPH2, HNRNPH3, HNRNPK, HNRNPL, HNRNPLL, HNRNPM, HNRNPR, HNRNPU,
HNRNPUL1, HNRNPUL2, HOMEZ, HOPX, HORMAD1, HORMAD2, HOXA1, HOXA10, HOXA11, HOXA3, HOXA4, HOXA5, HOXA6, HOXA7, HOXA9, HOXB1, HOXB3, HOXB4, HOXB5, HOXB6, HOXB7, HOXB8, HOXB9, HOXC10, HOXC11,
HOXC4, HOXC5, HOXC6, HOXC8, HOXC9, HOXD1, HOXD10, HOXD11, HOXD3, HOXD4, HOXD8, HOXD9, HP1BP3, HPF1, HPSE, HRNR, HSBP1, HSBP1L1, HSF1, HSF2, HSF4, HSF5, HSFX1, HSFY1, HSP90AA1,
HSP90AA4P, HSP90AB1, HSP90B1, HSPA13, HSPA1A, HSPA1B, HSPA1L, HSPA2, HSPA4, HSPA4L, HSPA5, HSPA6, HSPA7, HSPA8, HSPB1, HSPB2, HSPB3, HSPB6, HSPB7, HSPB8, HSPB9, HSPH1, HTATIP2, HTATSF1, HTRA2,
HTT, HUS1, HUWE1, HYLS1, HYPK, ID1, ID2, ID3, ID4, IDE, IDH3A, IDH3B, IER2, IER3, IER5, IFI16, IFI35, IFRD1, IFRD2, IGF2BP1, IGF2BP2, IGF2BP3, IGFBP3, IGFN1, IGHMBP2,
IK, IKBKE, IKBKG, IKZF1, IKZF3, IKZF4, IKZF5, IL33, ILF2, ILF3, ILKAP, ILRUN, IMPDH1, IMPDH2, INAVA, INCA1, INCENP, ING1, ING2, ING3, ING4, ING5, INIP, INKA1, INKA2,
INO80, INO80D, INPP4A, INPP5K, INPPL1, INSL3, INSL6, INSM1, INSM2, INSR, INTS1, INTS10, INTS11, INTS12, INTS13, INTS14, INTS2, INTS3, INTS4, INTS5, INTS6, INTS7, INTS8, INTS9, IP6K1,
IP6K2, IP6K3, IPMK, IPO4, IPO5, IPPK, IQCN, IQGAP1, IRAK1, IRAK2, IRAK3, IRAK4, IRF1, IRF2, IRF2BP1, IRF2BP2, IRF2BPL, IRF3, IRF4, IRF5, IRF6, IRF7, IRF8, IRF9, IRS1,
IRX1, IRX2, IRX3, IRX4, IRX5, IRX6, ISCU, ISG15, ISG20, ISG20L2, ISL1, ISL2, ISOC2, ISY1, ITGB1BP1, ITGB3, ITGB3BP, ITK, ITPKA, ITPKB, ITPKC, IWS1, IZUMO4, JADE1, JAK1,
JAK2, JARID2, JAZF1, JDP2, JMJD4, JMJD6, JMJD7, JMJD8, JMY, JPT1, JPT2, JRK, JRKL, JUN, JUNB, JUND, JUP, KANSL1, KARS1, KAT14, KAT2A, KAT2B, KAT5, KAT6A, KAT6B,
KAT7, KAT8, KATNB1, KATNBL1, KBTBD6, KCNIP3, KCTD1, KDM1A, KDM1B, KDM2B, KDM3A, KDM4A, KDM4B, KDM4C, KDM4D, KDM4E, KDM5A, KDM5B, KDM5C, KDM5D, KDM6A, KDM6B, KDM7A, KDM8, KHDC3L,
KHDC4, KHDRBS1, KHDRBS2, KHDRBS3, KHNYN, KHSRP, KIAA1614, KIF11, KIF18A, KIF18B, KIF20A, KIF20B, KIF22, KIF23, KIFC1, KIFC2, KIN, KLF1, KLF10, KLF11, KLF15, KLF6, KLF7, KLF9, KLHDC2,
KLHL15, KLHL22, KLHL31, KLK1, KLK3, KLRG1, KMT2A, KMT2B, KMT2C, KMT2D, KMT2E, KMT5A, KMT5B, KMT5C, KNL1, KNTC1, KPNA1, KPNA2, KPNA3, KPNA4, KPNA5, KPNA6, KPNA7, KPNB1, KRT1,
KRT10, KRT13, KRT14, KRT15, KRT16, KRT2, KRT4, KRT5, KRT6A, KRT7, KRT73, KRT76, KRT8, KRT9, L3MBTL1, L3MBTL2, L3MBTL3, LACC1, LAGE3, LAMA5, LANCL2, LARP1B, LARP6, LARP7, LATS1,
LATS2, LBH, LBHD1, LBR, LCOR, LCORL, LDB1, LDB2, LDHA, LDHAL6B, LDHC, LDOC1, LEF1, LENG8, LEO1, LEUTX, LGALS3, LGALS9, LGALS9B, LGALS9C, LHPP, LHX1, LHX2, LHX3, LHX4,
LHX5, LHX6, LHX8, LHX9, LIG1, LIG3, LIG4, LIMD1, LIMK1, LIMK2, LIN28A, LIN54, LINC-PINT, LITAF, LMCD1, LMNA, LMNB1, LMO1, LMO2, LMO3, LMO7, LMX1A, LMX1B, LOC100129053, LOC101927685,
LOC101928917, LOC101929989, LOC105371346, LOC105372267, LOC122539214, LOC390937, LOC729458, LOXL2, LOXL3, LPIN1, LPIN2, LPIN3, LPXN, LRPPRC, LRRC41, LRWD1, LSM1, LSM11, LSM2, LSM3, LSM4, LSM5, LSM6, LSM7, LSM8,
LTA4H, LTF, LTO1, LTV1, LUC7L3, LYAR, LYN, LYZL4, MAB21L2, MACO1, MACROD1, MACROD2, MACROH2A1, MAD2L1, MAD2L1BP, MAD2L2, MAEA, MAEL, MAF, MAF1, MAFB, MAFF, MAFG, MAFK, MAGEA1,
MAGEA10, MAGEA11, MAGEA12, MAGEA13P, MAGEA2, MAGEA3, MAGEA4, MAGEA8, MAGEA9, MAGEB1, MAGEB10, MAGEB16, MAGEB17, MAGEB18, MAGEB2, MAGEB3, MAGEB4, MAGEB5, MAGEB6, MAGEB6B, MAGEC1, MAGEC2, MAGEC3, MAGED1, MAGED2,
MAGED4, MAGEE2, MAGEF1, MAGEH1, MAGEL2, MAGI2, MAGOH, MAGOHB, MAK, MALT1, MAML1, MAML3, MAMSTR, MANF, MAP1S, MAP2K1, MAP2K2, MAP2K7, MAP3K7, MAP3K7CL, MAPK1, MAPK10, MAPK11, MAPK12, MAPK13,
MAPK14, MAPK15, MAPK3, MAPK4, MAPK6, MAPK7, MAPK8, MAPK9, MAPKAPK2, MAPKAPK3, MAPKAPK5, MAPRE3, MAPT, MARCHF7, MARVELD3, MASTL, MAT2B, MATR3, MAU2, MAX, MAZ, MB, MBD2, MBD3, MBD3L1,
MBD3L2, MBD3L3, MBD3L4, MBD3L5, MBD4, MBD5, MBD6, MBLAC1, MBNL1, MBNL2, MBNL3, MCC, MCIDAS, MCL1, MCM10, MCM2, MCM3, MCM3AP, MCM4, MCM5, MCM6, MCM7, MCM8, MCM9, MCMBP,
MCRIP1, MCRIP2, MCRS1, MDC1, MDFI, MDFIC, MDH2, MDM2, MDM4, MDN1, MEAF6, MECOM, MECP2, MED1, MED10, MED11, MED12, MED13, MED14, MED15, MED16, MED17, MED18, MED19, MED20,
MED21, MED22, MED23, MED26, MED27, MED28, MED29, MED30, MED31, MED4, MED6, MED7, MED8, MED9, MEF2A, MEF2C, MEF2D, MEFV, MEGF8, MEIG1, MEIOC, MEIOSIN, MELTF, MEMO1, MEN1,
MEOX1, MEOX2, MEPCE, MESP1, MESP2, METTL1, METTL13, METTL14, METTL16, METTL18, METTL21C, METTL22, METTL23, METTL3, METTL4, METTL5, METTL6, METTL8, MEX3D, MFAP1, MFAP3L, MGMT, MGRN1, MICAL2, MICAL3,
MIDN, MIER1, MIER2, MIER3, MIPOL1, MIR9-1HG, MIS12, MIS18A, MITF, MKI67, MKKS, MKNK1, MKNK2, MKRN2, MKX, MLF1, MLF2, MLH1, MLH3, MLIP, MLKL, MLLT10, MLLT3, MLLT6, MLX,
MLXIP, MLXIPL, MMP12, MMP14, MMS19, MMS22L, MN1, MNX1, MOB1A, MOB1B, MOB2, MOB3A, MOB3B, MOB3C, MOCS1, MOK, MORC1, MORC2, MORC3, MORC4, MORN3, MOSPD1, MOV10, MPC2, MPHOSPH6,
MPHOSPH8, MPLKIP, MPO, MRE11, MRNIP, MRPL19, MRPL36, MRPL40, MRTFA, MRTFB, MSANTD4, MSC, MSGN1, MSH2, MSH3, MSH4, MSH5, MSH6, MSL1, MSL2, MSL3, MSMB, MSN, MSRB1, MSX1,
MSX2, MT1A, MT1B, MT1E, MT1F, MT1G, MT1H, MT1L, MT1M, MT1X, MT2A, MTA1, MTA2, MTA3, MTCH2, MTDH, MTF2, MTMR2, MTOR, MTPN, MTREX, MTUS1, MTUS2, MUS81, MUTYH,
MVB12B, MVP, MX1, MX2, MXI1, MYB, MYBBP1A, MYBL1, MYBL2, MYC, MYCBP, MYCBP2, MYCN, MYCNOS, MYD88, MYEF2, MYF6, MYG1, MYH10, MYH2, MYH9, MYLK2, MYO1C, MYO6, MYOCD,
MYOD1, MYOG, MYPN, MYRF, MYRFL, MYSM1, MYT1, MYT1L, N4BP1, N4BP2L2, NAA10, NAA15, NAA16, NAA20, NAA30, NAA40, NAA50, NAB1, NAB2, NABP1, NABP2, NACC1, NACC2, NAE1, NAIF1

Gene list: nucleus
A membrane-bounded organelle of eukaryotic cells in which chromosomes are housed and replicated. In most cells, the nucleus contains all of the cell's chromosomes except the organellar chromosomes, and is the site of RNA synthesis and processing. In some species, or in specialized cell types, RNA metabolism or DNA replication may be absent. (Gene Ontology, GO_0005634)
Link: http://amigo.geneontology.org/amigo/term/GO:0005634
